Transcription factor: MXD4 (MAX dimerization protein 4)
Species: Homo sapiens
Database: ChEA3 tissue library, skin
Content: genes co-expressed with the factor in samples of this tissue

Co-expressed genes (300):
NUCB1, SLC38A10, MGAT1, CDIPT, UBXN6, DPP7, CYB5R3, CORO1B, NAGLU, LZTS2, LAMB2, CTDSP1, TSPAN4, PIP5K1C, PPP1R12C, SDF4, PBXIP1, OSBPL5, TSC22D4, SLC39A13, FKBP8, TBC1D9B, CLEC11A, AP2A1, EVA1B,
GRINA, LRP3, SCARF2, OS9, PPP1R9B, TMEM240, CD81, MTSS2, DMPK, BTBD2, WDTC1, SCYL1, PLEKHM2, MAP1LC3A, PLD3, GNA11, MAN2B1, GNAI2, DYRK1B, FBXW5, HDAC5, INF2, SORBS3, PCDHGC3, EVI5L,
PFKL, USF2, ZDHHC1, EMC10, EML3, TLE5, ZBTB47, TP53I13, ABHD17A, LMF2, MAP2K2, ARSA, MGAT4B, MAN2B2, PINK1, CHPF2, TNFSF12, ANXA6, LRP10, USP20, PLXND1, RAB11FIP3, PLXNB2, GRN, RNPEPL1,
ABCA2, ADD1, CIC, PNPLA2, TAOK2, TMEM259, CD151, ZNF358, CTSZ, MRC2, NAPA, MVP, RNH1, MEGF8, ZNF865, SCAMP4, CERCAM, DAPK3, EPHX1, NFATC4, THRA, PIK3R2, TMEM129, TRIOBP, AP5Z1,
MBD3, GPSM1, OGFR, GAA, MGRN1, EMILIN1, GJD3, RAB5C, PPP1R37, GNB2, FHIP2B, SLC4A2, SEPTIN9, NBL1, ZER1, CHPF, ATP6AP1, PNPLA6, CCDC106, STAT6, RTL8C, PKN1, NHLRC4, PPP6R2, MLLT1,
RAB1B, GAS6, KANK2, STK11, ABTB1, WDR81, CTSA, IDUA, TNS2, NR1H2, FBLN2, AKT1, FKBP10, TOM1, CRTAP, MAN1B1, CTSF, ABL1, CLIP2, MAF1, TBC1D17, ADGRA2, ZC3H7B, INPPL1, SYDE1,
MED16, AKT2, LRP1, CSNK1G2, RAB11B, ARHGEF25, NDST1, EXOC7, AP2A2, MARVELD1, ST6GALNAC6, APBB1, PLEKHO2, PGAP6, PKD1, ANAPC2, SHISA4, VAT1, RASA3, TSPAN9, ZNF428, STARD3, COL6A1, PLOD3, PRKACA,
CENPB, FZR1, SIX5, PACS1, COL6A2, ZSWIM8, HSPG2, GNPTG, TBX2, MIB2, CTBP1, RIN3, LTBP3, LZTR1, WIZ, UNC93B1, TPCN1, IGFBP4, FAM234A, PTTG1IP, GPAA1, TNFRSF1A, CLCN7, TMEM184B, AGPAT2,
SIPA1, AKT1S1, FAM20C, PLPPR2, UBTD1, ENG, SSBP4, FLOT1, PIGQ, ADCY6, FAM89B, LMNA, MXRA8, SELENON, MYO1C, GHDC, ARFGAP1, ARAP1, MMP14, SRPX, SUN2, CUEDC1, EFEMP2, SMPD1, CLPTM1,
MTCH1, IRF2BP1, STUB1, ARHGDIA, MXRA7, VASN, HPS1, ACADS, SNRNP70, CCDC188, PSKH1, SGSH, TMEM115, PACS2, RAB3IL1, AEBP1, TBKBP1, SNPH, HDAC7, TMEM175, NPEPL1, LAMP1, SBNO2, ABHD12, RFNG,
IL17RC, SLC12A4, CUL7, SBF1, PNMA8B, DAAM2, RAB35, ABR, PARP10, TFE3, ARPC1B, RXRB, HGS, SH3BP5L, SCAF1, BMP1, MAPKAPK2, EVC, SLC66A2, RRBP1, CSF1, PPP2R5B, ZBTB22, CTDSP2, MAPK3,
MEGF6, HDAC10, NUMBL, POFUT2, C8orf82, GPR137, CST3, ERGIC1, PHF1, CYBA, RP11-958N24.1, CD276, ZNF512B, ZCCHC24, SKI, ATP8B2, MICAL1, EPN1, TCF25, RTN2, BRI3, TLN1, ZBED1, VEGFB, ZFTRAF1
